microRNA set: SCARNA17
Species: Homo sapiens
Database: miEAA, NPInter mature

microRNAs (30):
hsa-miR-1247-5p, hsa-miR-1249-3p, hsa-miR-128-3p, hsa-miR-136-3p, hsa-miR-139-3p, hsa-miR-1470, hsa-miR-149-3p, hsa-miR-152-3p, hsa-miR-185-3p, hsa-miR-212-5p, hsa-miR-216a-3p, hsa-miR-218-1-3p, hsa-miR-24-1-5p, hsa-miR-24-2-5p, hsa-miR-26b-3p, hsa-miR-27b-3p, hsa-miR-28-3p, hsa-miR-3144-3p, hsa-miR-331-3p, hsa-miR-342-3p, hsa-miR-3529-5p, hsa-miR-361-3p, hsa-miR-3681-3p, hsa-miR-379-3p, hsa-miR-4273,
hsa-miR-4330, hsa-miR-589-3p, hsa-miR-622, hsa-miR-665, hsa-miR-760
